# MP_DETACHED_TECTORIAL_MEMBRANE

Organism: Mus musculus
Source: MSigDB 2026.2.Mm, Mammalian Phenotype Ontology

tectorial membrane is abnormally detached from the cochlear epithelium or spiral limbus

Members (7):
- Tmie (transmembrane inner ear)
- Myo6 (myosin VI)
- Thrb (thyroid hormone receptor beta)
- Otoa (otoancorin)
- Espn (espin)
- Mcoln3 (mucolipin 3)
- Tecta (tectorin alpha)

Exact source: MP:0003150
